GO term: response to platelet-derived growth factor
Species: Gallus gallus
Database: Gene Ontology annotations
Description: Any process that results in a change in state or activity of a cell or an organism (in terms of movement, secretion, enzyme production, gene expression, etc.) as a result of a platelet-derived growth factor stimulus.
Identifier: GO:0036119
Synonyms: response to PDGF stimulus; response to platelet-derived growth factor stimulus
Parent terms: is a response to growth factor
Child terms with annotated genes: cellular response to platelet-derived growth factor stimulus (7)
Aspect: biological process
Evidence codes: IEA electronic annotation

Genes annotated directly (1):
- FER (fer (fps/fes related) tyrosine kinase): involved in, IEA

Further genes annotated to more specific terms (7):
- TLR4 (toll like receptor 4)
- MTSS1L (MTSS1L, I-BAR domain containing)
- HYAL1 (hyaluronoglucosaminidase 1)
- PDGFRB (platelet derived growth factor receptor beta)
- SYAP1 (synapse associated protein 1)
- HAS2 (hyaluronan synthase 2)
- CORO1B (coronin 1B)
